GO term: positive regulation of lipid kinase activity
Species: Mus musculus
Database: Gene Ontology annotations
Description: Any process that increases the frequency, rate or extent of lipid kinase activity, the catalysis of the transfer of a phosphate group, usually from ATP, to a simple or complex lipid.
Identifier: GO:0090218
Parent terms: is a positive regulation of kinase activity; is a regulation of lipid kinase activity; is a positive regulation of lipid metabolic process
Aspect: biological process
Evidence codes: ISO sequence orthology

Genes annotated directly (1):
- Eef1a2 (eukaryotic translation elongation factor 1 alpha 2): involved in, ISO
